Set: PRAF2
Species: Homo sapiens
Database: Harmonizome dataset Pathway Commons Protein-Protein Interactions
Description: PRA1 domain family, member 2.  (NCBI Entrez Gene Database, 11230)
Link: http://www.ncbi.nlm.nih.gov/gene/11230
Set type: interacting protein
Association: protein-protein associations from low-throughput or high-throughput protein-protein interaction data
Measurement: association by data aggregation

Genes (472):
ABR, ACAP2, ACOT11, ACTN4, ADAM10, ADRM1, AGK, AHNAK, AIDA, AKT1S1, ANKRD11, ANXA1, ANXA11, ANXA2, ANXA3, ANXA4, ANXA5, ANXA6, ANXA7, ANXA9, AP1G1, AP1M2, AP2A1, AP2B1, AP3D1,
ARAP1, ARCN1, ARF1, ARF4, ARHGAP35, ARHGAP8, ARHGEF10L, ARL1, ARL2, ARL6IP1, ARL6IP5, ARL8A, ASAH1, ASPSCR1, ATG5, ATG7, ATM, ATP6V0C, ATP6V0D1, ATP6V1A, ATP6V1B2, ATP6V1C1, ATP6V1C2, ATP6V1D, ATP6V1E1,
ATP6V1G1, ATP6V1H, BAZ1A, BAZ1B, BCAP29, BCAP31, BCCIP, BET1, BIN1, BLOC1S5, BLOC1S6, CAB39, CACYBP, CADPS2, CALR, CANX, CASK, CCDC50, CCND1, CCR5, CDC42, CDC42BPB, CDC5L, CDIPT, CDK1,
CDK4, CDK5, CENPV, CFL1, CHD3, CHD4, CHMP1A, CHMP1B, CHMP2A, CHMP5, CHP1, CISD2, CKAP5, CLTA, CLTC, CNN2, CNPY3, COG3, COG4, COMMD3, COPB1, COPB2, COPE, COPG1, COPZ1,
CPNE1, CPNE3, CSNK1A1, CSNK2A2, CTNNB1, CTNND1, DCTN2, DCTN3, DGKK, DGKQ, DIAPH1, DIDO1, DNM2, DNMBP, DOCK1, DOCK5, DOCK6, DST, DUSP3, DYNC1H1, DYNC1I2, DYNC1LI2, ECSIT, EHD1, EHD4,
EIF2B1, EIF2B2, EIF2B3, EIF2B4, EIF2B5, EIF2D, ELMO3, EPB41L2, EPHA2, EPS8, EPS8L2, EPS8L3, ERGIC1, ERGIC3, ERLIN1, ERLIN2, EXOC1, EXOC2, EXOC3, EXOC4, EXOC5, EXOC6, EXOC7, EXOC8, FGD4,
FLNB, FLOT1, FNBP1L, FRMPD3, GAA, GBF1, GDI2, GIGYF2, GLYR1, GNA11, GNAI1, GNAI2, GNAI3, GNAS, GNB1, GOLIM4, GOLPH3, GOPC, GOSR1, GOSR2, GPRC5A, GRB2, GRIPAP1, GSK3B, HCFC1,
HGS, HLA-C, HNF4A, HOOK1, HSPA1B, HTT, ILKAP, IPCEF1, IQGAP1, IQGAP2, IQGAP3, IST1, JAK1, KIF1A, KIF20B, KIF2A, KIF4A, KIF5B, KIFC1, KLC1, KLC2, KLC4, LAMP1, LGMN, LGR5,
LIN7C, LMO7, LRCH4, LRP10, MAD2L1, MAP2K3, MAP2K4, MAPK1, MAPK14, MAPK3, MAPK7, MAPK8, MAPK8IP3, MAPKAPK3, MAPRE1, MARK2, MCM2, MOSPD2, MTOR, MVP, MYH9, MYO7B, MYOF, NAPG, NCAPG,
NIBAN2, NRAS, NRBP1, NSF, NSMCE3, NUDC, NUP50, OSBP, OSBPL10, PDCD4, PDCD6, PDCD6IP, PDS5A, PDS5B, PGAM5, PHB1, PHB2, PIK3C2B, PIK3R1, PIN1, PITPNA, PITPNB, PKN2, PLA2G4A, PLA2G4B,
PLEC, PLEK2, PLEKHA2, PLEKHA5, PLEKHA7, PLEKHF2, PLEKHG3, PLEKHH1, PLIN3, PLS1, PPM1A, PPP1CA, PPP1CB, PPP1R7, PPP1R9B, PPP2CA, PPP4R3A, PPP5C, PRKAB1, PRKAG1, PRKAR2A, PRKCD, PRKDC, PSEN1, PTK2,
PTP4A1, PTPN1, RAB10, RAB11B, RAB13, RAB14, RAB17, RAB18, RAB19, RAB1A, RAB21, RAB23, RAB2A, RAB33B, RAB35, RAB3GAP1, RAB43, RAB5A, RAB5B, RAB5C, RAB6A, RAB7A, RAB8A, RAB9A, RABAC1,
RABEP1, RABL3, RABL6, RAC1, RACGAP1, RACK1, RALA, RALB, RAN, RANBP1, RANBP17, RANGAP1, RAP1A, RAP1GDS1, RAP2B, RAPGEF4, RASL11A, RBX1, RHEB, RHOA, RHOB, RHOT1, RHOT2, RIF1, RIMS1,
RINT1, RMND1, RPS6KA5, RRAS2, RSF1, RSU1, RTN3, SACM1L, SAR1A, SCAMP1, SCAMP2, SCAMP3, SCARB2, SCFD1, SCFD2, SCP2, SDF4, SEC22B, SEC23A, SEC31A, SEC61A1, SEC61B, SEL1L, SEPTIN10, SEPTIN11,
SEPTIN14, SEPTIN2, SEPTIN7, SEPTIN8, SEPTIN9, SFT2D3, SGK3, SHB, SIGMAR1, SKP1, SLC25A33, SLC30A9, SMAD2, SMAD4, SMC1A, SMC2, SMC3, SMC4, SNAP23, SNF8, SNPH, SNX1, SNX12, SNX13, SNX14,
SNX2, SNX3, SNX4, SNX5, SPECC1L, SPTBN1, STAG1, STAM, STAMBPL1, STARD10, STARD5, STAT1, STAT3, STEAP3, STOML2, STX12, STX16, STX17, STX18, STX3, STX4, STX5, STXBP2, STXBP3, SWAP70,
SYK, SYNE2, SYNJ2BP, TAGLN2, TAP1, TAP2, TBC1D4, TEC, TFRC, TJP1, TJP2, TLN1, TLN2, TM9SF1, TMED10, TNFAIP8, TOM1, TP53BP2, TPX2, TRAPPC3, TRAPPC4, TRIM24, TRIM28, TRRAP, TXLNA,
TXLNG, UBC, UCHL3, UHRF1, ULK3, UNC93B1, URGCP, USE1, USH1C, USP8, USP9X, VAC14, VAMP3, VAMP7, VAMP8, VAPA, VAPB, VASP, VAV2, VIPAS39, VPS16, VPS18, VPS25, VPS26A, VPS28,
VPS29, VPS33A, VPS33B, VPS35, VPS36, VPS37B, VPS4A, VPS4B, VPS51, VTA1, VTI1A, WASF2, WASHC2A, WASL, XPO4, XPO7, XPOT, ZFPL1, ZFYVE1, ZW10, ZWILCH, ZWINT
